Organism: Homo sapiens
Source: Gene Ontology annotations
Aspect: cellular component
Evidence codes: IBA biological aspect of ancestor; IDA direct assay; IEA electronic annotation; ISS sequence or structural similarity; NAS non-traceable author statement

Genes annotated directly (24):
- MYH6 (myosin heavy chain 6): located in, ISS; IEA
- TMOD1 (tropomodulin 1): located in, IDA PMID:26370058; IEA
- TWF1 (twinfilin actin binding protein 1): is active in, IBA | located in, IEA; ISS PMID:18837697
- MYH4 (myosin heavy chain 4): located in, IDA PMID:8145163; IEA
- MYL1 (myosin light chain 1): located in, IDA PMID:8145163
- ARHGEF25 (Rho guanine nucleotide exchange factor 25): located in, ISS
- LMOD1 (leiomodin 1): located in, IDA PMID:26370058; IEA
- CAPN3 (calpain 3): located in, ISS
- OBSCN (obscurin, cytoskeletal calmodulin and titin-interacting RhoGEF): located in, NAS PMID:11717165
- PLEC (plectin): is active in, IEA | located in, IEA
- MYH7 (myosin heavy chain 7): located in, ISS; IEA
- PDE4DIP (phosphodiesterase 4D interacting protein): located in, ISS PMID:11134006
- MYL2 (myosin light chain 2): is active in, IBA | located in, NAS PMID:8287067; IEA
- MYH2 (myosin heavy chain 2): located in, IDA PMID:8145163; IEA
- TWF2 (twinfilin actin binding protein 2): is active in, IBA | located in, ISS PMID:18837697
- MYL12B (myosin light chain 12B): is active in, IBA
- PSMA6 (proteasome 20S subunit alpha 6): located in, ISS
- SCO1 (synthesis of cytochrome C oxidase 1): located in, IDA PMID:20864674; IEA
- SCO2 (synthesis of cytochrome C oxidase 2): located in, IDA PMID:20864674; IEA
- MYL9 (myosin light chain 9): is active in, IBA
- COL6A1 (collagen type VI alpha 1 chain): is active in, IEA
- MYL7 (myosin light chain 7): is active in, IBA
- LMOD2 (leiomodin 2): located in, IDA PMID:20685966; IEA
- MYBPC1 (myosin binding protein C1): located in, ISS PMID:1429890

Genes annotated directly: located in, IEA (21):
- CALD1 (caldesmon 1)
- MYH13 (myosin heavy chain 13)
- TNNI3 (troponin I3, cardiac type)
- LRRC10 (leucine rich repeat containing 10)
- ABLIM2 (actin binding LIM protein family member 2)
- MYH8 (myosin heavy chain 8)
- KCNJ8 (potassium inwardly rectifying channel subfamily J member 8)
- MYH7B (myosin heavy chain 7B)
- VCL (vinculin)
- CASQ1 (calsequestrin 1)
- MYOD1 (myogenic differentiation 1)
- MYH1 (myosin heavy chain 1)
- ACTG1 (actin gamma 1)
- NRAP (nebulin related anchoring protein)
- DMD (dystrophin)
- MYH15 (myosin heavy chain 15)
- ABRA (actin binding Rho activating protein)
- ANKRD23 (ankyrin repeat domain 23)
- ANKRD1 (ankyrin repeat domain 1)
- MYH3 (myosin heavy chain 3)
- SMTNL1 (smoothelin like 1)

Further genes annotated to more specific terms (196):
ABCC9, ACTA1, ACTC1, ACTN1, ACTN2, ACTN3, ACTN4, ADPRHL1, AHNAK, AKAP4, ALDOA, ANK1, ANK2, ANK3, ANKRD2, ARF1, ASB2, ATP2A1, ATP2B4, BAG3, BIN1, BMP10, C10orf71, CA3, CACNA1C,
CACNA1D, CACNA1S, CALM1, CALM2, CALM3, CAPZB, CASQ2, CAV3, CAVIN4, CFL2, CMYA5, CORO1C, CRYAB, CSRP1, CSRP2, CSRP3, CTNNB1, DAG1, DCTN4, DES, DNAJB4, DNAJB6, DST, ENO1, FBP2,
FBXL22, FBXO22, FBXO32, FERMT2, FHL2, FHL3, FHOD3, FKBP1A, FKBP1B, FLNA, FLNB, FLNC, FRG1, FXR1, GGPS1, GLRX3, HABP4, HOMER1, HRC, HSPB1, IGFN1, ILK, ITGB1BP2, JPH1, JPH2,
JUP, KAT2B, KCNA5, KCNE1, KCNN1, KCNN2, KCNN3, KCTD6, KLHL40, KLHL41, KRT19, KRT8, KY, LDB3, LMAN1, LMOD3, LRRC39, MMP2, MTM1, MTMR12, MYBPC2, MYBPC3, MYBPH, MYBPHL, MYL3,
MYL4, MYLK2, MYO18B, MYOM1, MYOM2, MYOM3, MYOT, MYOZ1, MYOZ2, MYOZ3, MYPN, MYZAP, NBR1, NEB, NEBL, NEXN, NOS1, NOS1AP, OBSL1, PAK1, PALLD, PARVA, PARVB, PDE4B, PDLIM1,
PDLIM2, PDLIM3, PDLIM4, PDLIM5, PDLIM7, PGM5, POLR2M, PPP1R12A, PPP1R12B, PPP2R5A, PPP3CA, PPP3CB, PRICKLE4, PRKD1, PVALEF, PYROXD1, REM1, RPL15, RTN2, RYR1, RYR2, RYR3, SCN1A, SCN3B, SCN5A,
SCN8A, SDC4, SIMC1, SLC2A1, SLC4A1, SLC8A1, SLMAP, SMN1, SMPX, SORBS2, SPTAN1, SPTBN1, SQSTM1, SRI, STUB1, STYXL2, SVIL, SYNC, SYNE1, SYNE2, SYNM, SYNPO, SYNPO2, SYNPO2L, TCAP,
TMOD2, TMOD3, TMOD4, TNNC1, TNNC2, TNNI1, TNNI2, TNNT1, TNNT2, TNNT3, TPM1, TPM2, TPM3, TPM4, TRIM32, TRIM54, TRIM63, TTN, TUFT1, UNC45B, XIRP2

GO term: myofibril
The contractile element of skeletal and cardiac muscle; a long, highly organized bundle of actin, myosin, and other proteins that contracts by a sliding filament mechanism.
Identifier: GO:0030016
Parent terms: is a contractile muscle fiber
Child terms with annotated genes: sarcomere (220); myofilament (26); costamere (16); cardiac myofibril (7)
